Organism: Bos taurus
Source: Gene Ontology annotations
Aspect: biological process
Evidence codes: IBA biological aspect of ancestor; IEA electronic annotation; ISS sequence or structural similarity

Genes annotated directly (3):
- CLU (clusterin): involved in, ISS
- BCAP29 (B cell receptor associated protein 29): involved in, IBA
- CCDC22 (coiled-coil domain containing 22): involved in, IBA

Genes annotated directly: involved in, IEA (7):
FBXW7 L3MBTL3 LAPTM5 PLK1 PTK2B RNF139 TGFB1I1

Further genes annotated to more specific terms (39):
- AKT1 (AKT serine/threonine kinase 1)
- AXIN2 (axin 2)
- CCDC6 (coiled-coil domain containing 6)
- CDC20 (cell division cycle 20)
- CDC20B (cell division cycle 20B)
- CSNK1D (casein kinase 1 delta)
- DDA1 (DET1 and DDB1 associated 1)
- DDRGK1 (DDRGK domain containing 1)
- DET1 (DET1 partner of COP1 E3 ubiquitin ligase)
- DVL1 (dishevelled segment polarity protein 1)
- F1MWI1
- FBXW8 (F-box and WD repeat domain containing 8)
- GABARAP (GABA type A receptor-associated protein)
- GSK3A (glycogen synthase kinase 3 alpha)
- GSK3B (glycogen synthase kinase 3 beta)
- HSPA1A (heat shock protein family A (Hsp70) member 1A)
- LOC100139549 (DET1- and DDB1-associated protein 1)
- LRRK2 (leucine rich repeat kinase 2)
- MDM2 (MDM2 proto-oncogene)
- MTOR (mechanistic target of rapamycin kinase)
- NKD2 (NKD inhibitor of WNT signaling pathway 2)
- NOP53 (NOP53 ribosome biogenesis factor)
- NUB1 (negative regulator of ubiquitin like proteins 1)
- PAQR3 (progestin and adipoQ receptor family member 3)
- PIAS1 (protein inhibitor of activated STAT 1)
- PRICKLE1 (prickle planar cell polarity protein 1)
- PSMD10 (proteasome 26S subunit, non-ATPase 10)
- RACK1 (receptor for activated C kinase 1)
- SET (SET nuclear proto-oncogene)
- SH3RF2 (SH3 domain containing ring finger 2)
- SIRT1 (sirtuin 1)
- SIRT2 (sirtuin 2)
- SIRT6 (sirtuin 6)
- SOCS4 (suppressor of cytokine signaling 4)
- SOCS5 (suppressor of cytokine signaling 5)
- TRIB2 (tribbles pseudokinase 2)
- TRIB3 (tribbles pseudokinase 3)
- USP5 (ubiquitin specific peptidase 5)
- VCP (valosin containing protein)

GO term: positive regulation of ubiquitin-dependent protein catabolic process
Any process that activates or increases the frequency, rate or extent of ubiquitin-dependent protein catabolic process.
Identifier: GO:2000060
Parent terms: is a positive regulation of protein catabolic process; is a regulation of ubiquitin-dependent protein catabolic process
Regulates: positively regulates ubiquitin-dependent protein catabolic process
Child terms with annotated genes: positive regulation of proteasomal ubiquitin-dependent protein catabolic process (41)
